# SLC2A4RG (SLC2A4 regulator)

Organism: Homo sapiens
Source: ChEA3 tissue library, circulatory
Content: genes co-expressed with the factor in samples of this tissue

Co-expressed genes (300):
BBLN, TMUB1, ACD, ATP5F1D, CAPNS1, RBM42, RALY, SLC25A39, MRPL12, POLR2E, RPL8, DGCR6L, FAM174C, RHOT2, OTUD5, ABHD14B, DNTTIP1, BSG, CCDC22, STK11IP, IRF3, MLST8, MLF2, ARF5, MBLAC1,
MYG1, SLC35H1, NDUFB11, GNB2, TSEN34, CDK16, FAAP20, PAXX, WASH7P, AURKAIP1, CYBA, MRPL4, ADISSP, YDJC, ECI1, PFN1, UCK1, USF2, RNF126, PPP1R16A, HSPBP1, MECR, NSMF, NME2, PRDX5,
ERI3, HMG20B, TIMM17B, MRPL28, EIF6, DCXR, MIF, DDT, AKR7A2, ADRM1, HRAS, HSD17B10, TAF6, NAA80, DNAAF3, PUSL1, GPKOW, BCL7B, CCDC124, APRT, SDHAF1, MRPS34, EMD, PPFIA3, SIX5,
EMC9, CNPPD1, PAQR6, RNF220, FBXL6, ELK1, PEPD, NDUFS3, PTGES2, GPX4, ZDHHC12, LDOC1, LRFN4, C8orf33, PIGT, BCL2L12, METTL27, SAC3D1, RUSC1, PMVK, EXOC3, ENTR1, SLC39A3, RTL8A, CD320,
MZT2B, CSNK1G2, CHMP1A, R3HDM4, RHBDD2, ZNF593, RING1, ATP6V0E2, SMPD2, C1orf159, FO538757.1, ASB13, POLD2, RASSF7, MDH2, CDK5, ERCC1, SLC66A2, CPSF4, NCKIPSD, PRPF31, DKKL1, CNTROB, GSS, TMEM191B,
MRPS2, MANBAL, C8orf82, SPDYE17, TELO2, PTPA, ECH1, LMF2, PCIF1, REEP4, JMJD8, INTS11, TBC1D25, CXXC1, TMEM160, SSH3, CCDC74B, LAGE3, SURF1, MCAT, C1QTNF12, FPGS, CHLSN, AKT1S1, CCDC74A,
RPS19BP1, CDPF1, PEX16, NTMT1, SMYD5, CENPT, CLPP, UBALD1, SNX8, UBE2S, NT5C, MRPL38, PRR36, SLC25A1, ZMYND19, SLC66A1, TBC1D2, PYCR3, PIN1, TUBG1, FAM156B, FAM50A, BACC1, KPTN, NRSN2,
GALNS, RHOV, THAP4, FBL, PLP2, KRI1, NELFB, MAP1LC3A, NDUFS8, CUEDC1, SPEF1, MRPL41, MSRB1, DECR2, RHOD, EOLA2, CNIH2, DRC10, SH3GLB2, CDC25B, RPS2, TRAF2, TSR2, INO80E, SLC25A10,
AAMP, F12, SMARCB1, PSMD8, NSFL1C, PEMT, GLTPD2, EMC8, AHCY, OTUB1, AGTRAP, NAA10, CTNNBL1, RAB34, MRPS24, COMTD1, ZNF787, MAP2K2, GLI4, CTU2, NABP2, ZGPAT, PRPF6, NUDT1, MAD2L2,
FBXO17, TRADD, ZFPL1, BCL7C, LRFN1, IRAK1, TOP1MT, TBCB, CITED1, PXMP2, FAHD2B, RPS16, WASHC1, PUF60, ABHD12, DOHH, CHCHD2, SSNA1, HMSD, RIBC1, RNF187, TOMM40, NUBP2, DUS1L, PQBP1,
CCNE1, ATG4B, HMCES, PPM1J, EIF3K, CCHCR1, MOSPD3, WRAP73, RPS15, UBA1, TMEM222, UNC119, ITPA, RPS6KA4, NAT14, COX8A, ELP5, TSPAN17, KRT18, GRK6, SLC4A2, GPR137, SMOX, ZNF408, C19orf48P,
PIP5KL1, AC012358.4, GPS1, GFER, F8A1, TSEN54, WRAP53, FAM229A, STRA13, FAM241B, SURF2, RTN4R, LSM4, TEDC1, CIB2, MTX1, FASTK, RP11-81A22.5, ISOC2, DDX27, ADCK5, PAFAH1B3, NENF, TMEM147, BAD
